tRNA guanylyltransferase activity
Xenopus tropicalis, Gene Ontology annotations

Catalysis of the posttranscriptional addition of a guanyl residue to the 5' end of a tRNA molecule; observed for His tRNAs.

Identifier: GO:0008193
Parent terms: is a RNA guanylyltransferase activity; is a catalytic activity, acting on a tRNA
Aspect: molecular function
Evidence codes: IBA biological aspect of ancestor; IEA electronic annotation

Genes annotated directly (1):
- thg1l (tRNA-histidine guanylyltransferase 1-like): enables, IEA; IBA
